RPS6KL1 (ribosomal protein S6 kinase like 1)
Homo sapiens, KEA3, GTEx.coexp library

Content: genes co-expressed with the kinase across GTEx samples

Co-expressed genes (300):
AAK1, ABCB9, ABCG4, ABHD14A, ACSL6, ACTL6B, ADAM11, ADCY1, ADD2, ADGRB3, ADGRL1, AGAP2, AJM1, AMER3, AMIGO1, AMPH, ANK2, ANKRD13B, AP3B2, APBA2, APBB1, APC2, ARHGAP44, ARHGDIG, ARK2C,
ASIC3, ATCAY, ATP1A3, ATP2B2, ATP2B3, ATP6V0A1, ATP6V0E2, ATP6V1G2, ATP8A2, B4GALNT1, B4GALNT4, BEGAIN, BEND6, BMERB1, BRINP1, BRSK1, BRSK2, BSN, C14orf132, C3orf18, CA10, CA11, CACNA1B, CACNG2, CACNG7,
CALM1, CAMK2B, CAMK2N2, CAMTA1, CAMTA2, CCDC184, CDH10, CDH18, CDH22, CDIP1, CDK5R1, CELF3, CELF4, CELF5, CELSR3, CEND1, CHRNB2, CLASP2, CLIP3, CLVS2, CNKSR2, CNTNAP1, CPLX2, CPNE9, CPT1C,
CRMP1, CRTC1, DCTN1, DENND6B, DGCR5, DISP2, DLG4, DNM1, DNM1L, DNM3, DOC2A, DOCK3, DUSP8, DYNC1I1, DYNLL2, EFR3B, EID2B, ELAVL3, ENO2, EVI5L, FAIM2, FAM131B, FAM171A2, FAM219A, FAM241B,
FBLL1, FBXO41, FBXO44, FRRS1L, FRS3, FSD1, GABRB2, GABRD, GALNT9, GDAP1, GDAP1L1, GDI1, GDPD1, GNG3, GOLGA7B, GPR137C, GPR158, GPR162, GPR61, GPRASP3, GPRIN1, GRIA2, GRIA4, GRIK2, GRIN1,
HTR5A, ICA1L, IGDCC3, IGLON5, IGSF21, INA, IQSEC2, IQSEC3, JAKMIP3, JPH4, KCNA2, KCNJ9, KCNQ2, KCNT1, KCTD2, KCTD8, KIAA0319, KIAA0408, KIAA0513, KIF1A, KIF1B, KIF3A, KIF5C, KLC1, KLC2,
KNDC1, KRT222, L3MBTL1, LHFPL4, LINC01750, LINC01963, LINC02693, LRRC4B, LZTS3, MADD, MAGEE1, MAGEE2, MAP6, MAP7D2, MAPK8IP2, MAPK8IP3, MAPK9, MAPRE3, MAPT, MAST1, MIR9-3HG, MLLT11, MOAP1, MPP2, MTMR7,
MYT1L, NAP1L2, NAT14, NDRG3, NDRG4, NEURL1, NKIRAS1, NMNAT2, NOL4, NOS1AP, NRXN2, NTM, NUDCD3, NYAP1, OPCML, OTUD6B-AS1, PABPC1L2A, PAK5, PARD6A, PCDHA1, PCLO, PDZD4, PDZD7, PELI3, PGBD5,
PHYHIP, PNMA8A, PODXL2, POLR3F, PPIP5K1, PPM1H, PPP1R3F, PPP2R5B, PRKCZ, PRR36, PRRT1, PRRT2, PRRT3, PTPRR, PURG, PVALEF, RAB15, RAB3A, RABL6, RALYL, RASGRF1, REEP2, RGS7, RHBDL1, RIMKLA,
RIMS1, RIPPLY2, RIT2, RNF112, RNFT2, ROGDI, RTN1, RTN4R, RUNDC3A, SALL2, SAMD14, SBK1, SCAMP5, SCN2B, SEPTIN3, SEZ6L2, SH3GL2, SLC12A5, SLC22A17, SLC2A11, SLC6A17, SLC6A7, SLC7A14, SLC8A2, SMIM13,
SMIM18, SNAP25, SNAP25-AS1, SNAP91, SNCB, SPOCK2, SPTBN4, SRGAP3, SRRM4, STMN2, STMN3, STX1A, STX1B, STXBP1, STXBP5L, SULT4A1, SV2A, SV2B, SVOP, SYN1, SYNGR1, SYNJ1, SYP, SYT3, SYT4,
SYT9, TAGLN3, TCEA2, TCEAL2, TCEAL5, TCEAL6, TERF2IP, TMEM132E, TMEM151B, TMEM161B-DT, TMEM240, TMEM59L, TRIM37, TRIM46, TRIM9, TTBK1, TTC7B, TTC9B, UBE2QL1, UNC13A, UNC5A, UNC79, UNC80, VAMP2, YPEL4
